Organism: Mus musculus
Source: miEAA, NPInter mature

microRNAs (8):
mmu-miR-32-5p, mmu-miR-216b-5p, mmu-miR-367-3p, mmu-miR-216a-5p, mmu-miR-25-3p, mmu-miR-92a-3p, mmu-miR-363-3p, mmu-miR-92b-3p

microRNA set: Gatad2b
